Disease: developmental and epileptic encephalopathy 105
Species: Caenorhabditis elegans
Database: Alliance of Genome Resources disease annotations
Description: A developmental and epileptic encephalopathy characterized by onset of seizures and pituitary insufficiency in the first weeks or months of life with profoundly impaired development that has material basis in homozygous or compound heterozygous mutation in the HID1 gene on chromosome 17q25.
Identifier: DOID:0070391
Synonyms: DEE105; Developmental and Epileptic Encephalopathy 105 with Hypopituitarism; early infantile epileptic encephalopathy 105
Parent terms: is a autosomal recessive disease; is a developmental and epileptic encephalopathy; is a hypopituitarism
Evidence codes: IEA electronic annotation

Associated genes (1):
- hid-1 (Protein HID1): implicated via orthology, IEA based on HID1 (Hsa)
